BTN2A2
Homo sapiens, Enrichr library BioPlex 2017

Set type: proteins that physically interact with the named protein or belong to its complex
Resource: http://bioplex.hms.harvard.edu/

Genes (21):
- CHRNA9 (cholinergic receptor nicotinic alpha 9 subunit)
- ZNRF4 (zinc and ring finger 4)
- ITM2B (integral membrane protein 2B)
- ATP1B3 (ATPase Na+/K+ transporting subunit beta 3)
- HLA-DRB1 (major histocompatibility complex, class II, DR beta 1)
- ENTREP3 (endosomal transmembrane epsin interactor 3)
- PCDHAC2 (protocadherin alpha subfamily C, 2)
- IL17RB (interleukin 17 receptor B)
- ATP1B4 (ATPase Na+/K+ transporting family member beta 4)
- CD1B (CD1b molecule)
- GPR21 (G protein-coupled receptor 21)
- NCEH1 (neutral cholesterol ester hydrolase 1)
- PCDHGA5 (protocadherin gamma subfamily A, 5)
- MPPE1 (metallophosphoesterase 1)
- CHRND (cholinergic receptor nicotinic delta subunit)
- TMED6 (transmembrane p24 trafficking protein 6)
- PCDHGB4 (protocadherin gamma subfamily B, 4)
- TNFRSF10A (TNF receptor superfamily member 10a)
- PCDHB16 (protocadherin beta 16)
- C1QL4 (complement C1q like 4)
- BTN2A1 (butyrophilin subfamily 2 member A1)
